Organism: Homo sapiens
Source: Enrichr library Rare Diseases AutoRIF ARCHS4 Predictions
Set type: genes associated with a disease
Resource: https://amp.pharm.mssm.edu/geneshot/

Genes (200):
UNC93B1, CYFIP1, H6PD, APLP2, MINK1, HDLBP, DNAJC5, P4HB, UBTD1, ARHGEF11, APOE, ZDHHC5, TBC1D2B, ARL8A, TICAM1, LIPA, SEC61A1, WDR81, CERS2, LDHD, ACP2, CTSZ, UPF1, PLEKHO2, APH1A,
CAPNS1, ARHGEF10L, TNS3, TMEM51, CDC50A, FLII, BCAP31, RAB7B, MAPKAPK2, SLAMF8, CREG1, GANAB, ACP5, GRINA, PDXK, IL13RA1, FOSL2, RAPGEF1, FAM20C, MAN1B1, SMG5, RER1, ABHD12, TPD52L2, ISY1-RAB43,
CLTB, NPL, ARHGAP31, TMEM63B, GSN, CD9, PLCB3, NIBAN2, VSIG4, CD14, SPHK1, CDC42BPB, SRXN1, FLVCR2, SBNO2, MMP9, C1QA, RAB5C, FPR3, SLCO2B1, VAC14, RNH1, TAOK2, PLD3, MRC1,
CTSB, PLXND1, USF2, GM2A, GRN, ALDH4A1, LHFPL2, EPHX1, RAB7A, CLPTM1, PSAP, ADAM15, OSGIN1, MGAT4B, OGFR, SLC36A1, CLCN7, SIGLEC1, IFNGR2, SLC39A7, CTNNA1, TFE3, FTL, PLXNB2, CTSL,
LRP10, ANAPC2, NFE2L1, PC, CYP27A1, ESRRA, RXRA, EMILIN2, CEBPB, CD163, TMBIM1, NPC2, GNS, MYO9B, TPCN1, COPG1, LRP1, CNOT12, APOC1, PNPLA6, LILRB4, CAPN1, DNASE1L1, CAPG, FCGRT,
PXDC1, STEAP3, SURF4, NECTIN2, NUCB1, TRIP10, USP19, CCR5, WDR1, HEXB, GAK, SDF4, ENG, TSPAN4, FBP1, AP1B1, SNX9, LAMP1, C1QC, SIRPA, SLC16A3, MAN2B1, NAGLU, CHMP4B, ANXA11,
OGDH, MGAT1, INF2, PPARD, SCPEP1, RAB35, ATRN, SLC15A3, PLAUR, LASP1, FURIN, ANO6, TNIP1, RASSF4, CSF1R, GAA, CTSD, PI4K2A, MMP14, MOGS, TMEM127, CD81, ABCD1, ICAM1, PFKFB3,
ATP6AP1, SQOR, PLEKHM2, RAB20, NINJ1, NOP9, TGOLN2, CAPZB, GLUD1, SPSB1, SELENOP, METRNL, NDST1, SRC, IFI30, TBC1D2, TBC1D9B, SQSTM1, ITGB5, CTSA, BLTP2, ILRUN, TOM1, CD63, NR1H3

Gene set: Malakoplakia
